Organism: Homo sapiens
Source: ENCORI (starBase), predicted sites supported by Argonaute CLIP-seq

Targets (582):
RC3H2, MDH1, ATG9A, TRIO, RND3, ITGA1, CLIP3, RPLP0, MAP3K20, HSF4, SCRN1, SH3PXD2A, RPL32, NRP2, DFFA, XPO6, TMEM178B, PMP22, MAML1, AC004687.2, RSPRY1, POLDIP3, LRRC57, TMEM67, SLTM,
TRIM71, TRAM2, PLEKHA1, NUMA1, MAN2A2, CBFB, E2F5, ATP5F1D, FBXO41, TK2, ZNF12, KPNA6, LRP1, LGALSL, HEY1, Z84488.1, HDIP1, CFAP298, CTSB, TMEM170B, TRIM14, RAB3B, LZTR1, TM7SF3, SIRT2,
ZCCHC14, KMT2C, TNFAIP2, OSER1, METRNL, PROX1, PSD3, ESR1, PIGU, IMPACT, ZIC5, CLCN6, MET, CCNB1, PYGL, PRR11, YME1L1, CDYL2, SOX11, SDC1, STARD7, LCP1, KLHL12, MYCL, SENP3-EIF4A1,
SRP9, ARHGAP29, BRI3BP, MSL1, CFL2, BCL3, PWWP2A, FAM199X, TNFSF9, SPATA20, CSF1, VGLL3, GID4, SPRY1, SESN2, KIAA1549L, KIAA0040, EI24, CAPN2, ADAR, ARHGAP5, AC074143.1, RBM8A, HMGB3, ZCCHC3,
ATXN7L3B, ZNF771, DDX3X, TEX261, FLNA, PPP1R14C, LMNA, SELENON, DNASE1L1, UAP1, SF1, HSPH1, RAP1GAP2, AC009879.3, RNMT, KPNA3, ZNF724, WDHD1, UBE4B, KLF4, PRR14L, HYCC2, HMBS, PPP3CA, VAT1,
CBX5, FLNB, PPIF, PPP3CB, GMPR2, PGP, STX3, METTL3, STRN3, EFTUD2, MTCL2, KCTD2, SLC38A7, CERS2, NCR3LG1, GPD2, CDC27, RBM3, INIP, ATG13, AKT3, PRDX6, LRP6, REEP4, ELOVL5,
TRIM3, SP1, LRRTM2, BRSK1, SLC1A2, FOXP4, PDE7A, UVRAG, EML4, AFP, CRMP1, ALG12, ATG16L1, BTN2A1, CEMIP2, SHANK3, CDK6, BTRC, USP3, OLFM1, CTDSP2, PIKFYVE, IGBP1, EIF4A1, RBPJ,
CUL4A, PRX, CCND3, PPP6R3, GPATCH8, XXYLT1, RYBP, DHCR24, EDIL3, TSC22D4, ZDHHC20, TMEM237, ETS2, PAFAH1B2, TMEM127, MAK16, FNIP1, SLC35D1, POR, NPEPPS, CBX1, CCL2, ZNF462, SEPTIN11, ABL2,
CIC, SDHD, CBLN2, PLXNA2, LMO3, NUP210, VXN, AL162417.1, IGFBP3, IPO8, S1PR3, DVL3, MALL, AJUBA, PDGFRA, VPS37C, SEMA6D, COG8, PLCH1, DIABLO, NSD1, ATP5F1E, SHROOM4, ATG12, RUNX1,
CHAC1, STX17, RASSF3, HINFP, DDI2, LMBR1, BEND7, NCOA3, ZNF526, SSR3, DCLRE1B, FOXN3, MIPOL1, RAB3C, TUBA1B, ZBED4, RPS21, NECTIN2, RPL27, ATE1, NAV1, DUSP16, SLC44A2, SRSF1, PTAR1,
ZNF445, SF3A1, POFUT4, VCL, CDK2, EXOC5, TPM1, NIPBL, FADS1, PTPRU, PIGT, H2AZ2, LANCL1, TSN, IRF2BPL, LNPEP, UBE2R2, LSAMP, DHX30, NOP2, FBLIM1, RRP1B, ADD1, MFHAS1, GALNT7,
MCM5, NRP1, TUB, ALG8, DIP2C, RSF1, SNPH, SLC6A8, SESN3, PSMD2, RYR2, NR2F2, CADM2, POMT2, CCN5, SREBF2, SRRM4, DBN1, EIF2B1, PPP1R15B, DSE, CDH6, ANKRD40, HNRNPUL2, STARD13,
MXI1, UBE2T, FAM234A, YLPM1, NCOA5, ONECUT2, GNAS, EPB41L4B, CDV3, RCC1L, ID3, LTBP2, AC026464.6, PIK3CB, MYO18A, NAB1, SYPL1, FAM20B, ERCC6, CAMK2D, ZNF618, LRP5, NFIA, MEX3C, NASP,
CHTOP, MCF2L, SDC3, TXLNG, ECI2, PPP2CA, CALU, SIK2, MOB4, VEZF1, STX16, MAN2A1, GABARAPL1, CFAP298-TCP10L, AMER1, BMF, AGPAT4, PRXL2A, TMEM138, MLPH, SH3BP2, SUMF1, CTNS, FZD3, CTC1,
ARHGAP32, PDF, RUFY2, RIOK2, DMTF1, UBFD1, SNTB2, GPRC5B, SSH2, DYRK1A, PAWR, SAP18, SLC2A13, MTURN, MEPCE, DUS4L-BCAP29, DUSP3, DCLK1, UTP23, SUPT4H1, PLAT, ARID3A, DDOST, AC004223.3, EXD2,
PRPF19, NSD2, EDC3, HDX, KIF1B, ABCE1, AC006064.6, BAHCC1, FYRD1, TBC1D22B, CTSC, RFFL, NDRG2, TGOLN2, PROSER3, FXN, SMG1, DCAKD, ATXN7, KIAA1549, CPNE3, CTRC, OGFOD2, GIMAP6, CCN1,
PLIN5, TPD52, GRIN1, SOCS5, MIGA1, SMAD9, SEC31A, PSMD1, ICMT, NHSL3, UQCC1, UNC13A, DCUN1D3, UBE2L6, B4GALT1, MIDEAS, ACER3, RMND5A, EPM2AIP1, PTPN11, BLTP3A, ATG14, CNPY3, PSMF1, UBN2,
UBTF, DNAJB12, MRPS27, AP1S2, ASH1L, CD47, MAPRE2, AC011498.4, PIK3C2B, VPS26C, MKRN2, XIRP1, BCAP29, RPIA, ZSWIM8, TACC1, ARHGEF12, GM2A, TMCC3, P4HB, BCL2L2, EBF3, SOD2, ERCC3, ZMAT1,
KIN, SFRP1, APC, NUMB, GPC1, ZBED10P, MARK3, NR4A3, TKT, GADD45A, DLC1, PSMD3, AC015813.2, NECAP1, NOP9, TANC2, AC068946.2, BTG2, MAP3K21, TBC1D4, TUBA1C, PRPS2, PHF13, CEP89, NSG1,
IFFO2, MFN2, ZNF436, CLASP2, RUSC2, UIMC1, TOR1AIP1, FMNL3, POGZ, ARRDC4, ITGAV, TGFBR2, GOLGA3, RAD21, FEN1, APH1B, B4GALT4, FUT4, INA, TCOF1, DIAPH1, PAG1, FYCO1, WDR43, CNTN2,
PDCL, ZNF609, VMA21, TULP4, WDR36, MAT2A, MCM2, FZD5, CYB5B, DUSP1, AC048338.2, PYGO2, WASF2, RALGDS, PABPC4, RASAL2, SH3BP5, SLC31A1, PKP4, SPTBN1, CEMIP, IGF1R, SAPCD2, FBN2, SLC25A38,
IK, ABCA2, PPIG, ARLN, SPTBN2, ZCRB1, SLC71A2, CDC37, CORO2B, AC048338.1, REV3L, PLXND1, TSPYL1, UQCR11, ESPL1, B3GAT3, ORC5, BOD1, TTPAL, NOL9, RBFOX1, DAB2IP, COL5A1, DERPC, RBMX,
TLE4, GCLM, MAP2, TBL2, DYNC1H1, SLC25A1, BASP1, PPP1R16B, GNPDA1, CHTF8, HIPK2, FBXO21, CHD3, AR, FCSK, VASP, UBE2Z, GPM6B, PALLD, SELENOS, ARHGEF39, SLC19A2, NOLC1, TTBK2, NFATC2IP,
CDC23, ERLIN2, CDC25A, JUN, CALM1, ZFYVE26, CSNK1E

microRNA: hsa-miR-212-5p
